Relations of Homo sapiens GOLPH3L in MSigDB transcription factor motif sets, through Pathway Commons

GOLPH3L has its expression controlled by CDC5L; ELF1; ETS2; ETV4; FOXA1; FOXD1; HNF1A; IL10; LEF1; MEIS1; MYOD1; PAX5; POU3F2; REPIN1; RFX1; TCF12; TCF3; TFAP4; TGIF1.